Organism: Homo sapiens
Source: ENCORI (starBase), predicted sites supported by Argonaute CLIP-seq

Targets (1706):
TGIF2, IDE, LCA5, HDAC7, PPP2R3A, IFFO2, NUAK1, CLTC, TMEM47, UBFD1, FAM111A, SS18, IGF1R, ZNF740, YOD1, AJUBA, COG8, GPRC5A, SGTA, KMT2A, TRIQK, VSTM2A, KIF23, ITGB8, INTS6,
TCEAL7, DUSP22, TFRC, NSD1, PHTF2, POR, DMXL1, SALL4, IGFBP3, FBXO31, HMGXB4, CUL5, WDR44, PALLD, ANK2, DMWD, ASXL2, EIF4EBP2, KIF3B, CHL1, HMGCS1, PPP3R1, SWAP70, CCSAP, SLC2A13,
GNAQ, ZNF254, TTC3, LYPLAL1, SH3PXD2B, TAF12, MDN1, SESN2, CHIC1, ACADVL, PCDHA3, KAT7, CS, CUL4A, FADS1, ZNF74, RNF40, PPP1R12C, MGAT5, PER2, IQCE, HEG1, CTDSP2, CASP2, NEK7,
RIOK3, KCTD13, ZNF605, ACTR2, AFF4, RCOR1, USP9X, ARMC1, RPL5, DDAH1, GCC1, GAPVD1, AP001931.2, SCN8A, PHF19, CTTN, SEH1L, IPO9, SYT11, CCNG1, WDR82, DSG2, PCDHA5, SCML2, TBC1D4,
PPP4R2, GNAI3, SPRED2, ANTXR2, CIBAR1, NADK2, MIGA1, VCL, FBN1, JPT2, TGFBR1, ERLIN2, NR1D2, ETS2, AASDHPPT, ATP6V1H, PDS5B, MYO9A, NCOA4, SLITRK4, AHR, REEP4, MTAP, TASOR2, C19orf12,
ASPRV1, PLP2, CENPQ, BASP1, IRF2BPL, ACVR2A, ASH1L, HOXA9, FBXW7, NCS1, ADAM10, SEC61A1, COX4I1, NKIRAS2, APLN, INPP5D, FOXO3, TSKU, BRPF3, NSD2, MAPRE2, LASP1, COL4A2, SLC6A6, TRIM56,
TMOD2, SH3BP4, TRIB1, ZNF280B, ZNF439, TMEM170B, EXTL2, HYCC1, RPS10-NUDT3, OAS3, SAMD10, TPP1, ITPRID2, ACADSB, UBE2T, ADGRF5, AKAP11, RABGAP1, TMEM178B, FLNB, CNN3, SLC4A10, PFKFB2, GMNN, SYPL1,
SLC6A17, HMMR, ARHGAP12, PDF, CABLES1, ABHD17B, ZC3H4, SLC23A2, C5orf22, SGMS1, RCAN3, PWWP2A, AC104581.2, ELMO1, CCDC88A, NLN, PODXL, DCUN1D1, ZFHX4, GADD45A, EFHD2, FIRRM, TATDN3, USP46, GCOM1,
NABP1, TPD52, SIK1, TWSG1, SCN9A, FZD3, ZCCHC14, OGT, ZNF91, ANKRD40, NECTIN1, CNOT6L, DPYD, ADAMTS4, STARD4, ATP2B4, DCTN3, SLC16A9, ROBO1, KLHL7, ATP2A2, SEC22C, SNX16, ANKRD27, UBE2N,
SPIN1, LAMTOR3, CBX5, DOCK7, YWHAE, EIF3A, PTDSS1, KLF9, HIF1AN, NEGR1, ID3, ZNF697, RGS5, TIMM9, FEM1A, ZNF627, LUZP1, SOX5, PHKB, PPP3CB, PLAGL1, ZBTB7A, ZNF827, SLC25A46, APRT,
ANKIB1, DUSP16, IKZF5, EOGT, RNF213, VAPA, MIDEAS, NAGPA, CDC50B, DAZAP2, CDK18, MBNL2, DDHD1, PFN2, CAPZA1, MTPN, GGA2, SZRD1, AMMECR1L, ARHGEF3, AHNAK, R3HDM1, DUSP3, KPNB1, AMPD3,
KCNJ2, DOCK3, ATG4A, BOD1L1, CD55, FAM107A, CROT, PCDHA12, CYB561, MORF4L1, POLR2M, APOOL, PKDCC, RHOB, TLCD3A, SYBU, TIMP3, ADD1, ZNF706, SUPT16H, SH2B3, TMEM256-PLSCR3, ANKRD52, OVOL1, HSP90AA1,
RNF14, MGST1, CCDC25, GRB2, PCSK9, EPHA3, ZNF554, RAB40B, OSBPL2, CHMP1B, FNBP1L, KHSRP, RNF217, ARHGAP5, TP53INP1, PTP4A1, PLXND1, DELE1, PGR, PLBD2, ADGRL1, CDKN1B, GRM5, ZNF708, DDI2,
GOLGA8A, ABHD4, PGRMC2, NBN, PSME3IP1, CNOT9, ADSS2, TPM2, CLIP4, FOXK2, TMSB10, PFN1, SPTBN1, PNRC1, TSPAN9, GPAM, SNX30, VPS37C, TAF15, AJAP1, PAFAH1B2, ATF6, MCMBP, FAM168B, FYCO1,
TTBK2, B3GNT2, KCNA2, RAP2A, DENND1A, H2AZ2, HGSNAT, MTMR3, ELAVL4, FAM107B, CCDC88C, CREB3L1, SLF2, NANP, SYDE1, EGR3, NKX2-2, EDEM3, MAP1B, ZNF532, PPP1R9B, GABRA1, RAB23, GNPTAB, FBXW11,
PIP4P2, MCRS1, SIKE1, SCAF11, GAN, RAB31, SGPL1, MET, GID4, CHD7, SIK2, LAMP2, PTAR1, CDKN1C, NUMB, PNPLA2, ZNF664, FTH1, PTCD1, CDC42EP3, AGO1, MATCAP2, PLPBP, PLOD2, C1orf21,
FASN, NOTCH2, TRPS1, GTF2A1, UNC13A, DNAJB14, MYADM, PAIP1, NETO2, LATS2, UBXN7, VPS37B, MAP2K3, GOSR2, ZC3H12C, ACVR2B, QKI, PRPF38B, PLAGL2, S100A11, GPC1, HERC1, RAB19, DCAF7, FSCN1,
PRR14L, NAMPT, FADD, SUPT4H1, CYRIB, PALS1, CRNKL1, KIF5B, PRKCE, B4GALT1, TXNRD1, ZNF189, RABEP1, COL5A1, OLR1, KDELR1, CDCA8, PTPRG, CAB39, RTN4, PXYLP1, YWHAQ, MED14, HOOK3, MCU,
ILRUN, TRIM8, ARSK, SPOPL, SOBP, FN1, KLHL12, KLHL2, MGLL, LOX, CARM1, SPATA13, DTL, RND3, SEPTIN7, EIF2S2, STK38, GNAO1, WWC2, TMEM230, USP24, GAS2L3, EIF4G1, AL358472.7, FLRT2,
SLC25A1, SBDS, SIAH1, DCTN6, STXBP5, RIPK2, SPSB1, UBA3, PHF12, DSTYK, RAB8B, SH3BGRL, ADAM9, VAT1L, WTAP, BRWD1, TEAD1, PKN2, SLC29A2, DRAM1, TBL1X, PAX5, PCDHGB7, CNEP1R1, IVNS1ABP,
MIER2, PDLIM5, AIP, RCN1, GABARAPL2, CD2AP, PHF13, ZNF614, CREB1, RFX7, KIF5A, SNURF, HOXD13, ADAR, LPP, PAIP2, POLR2H, ATP5MK, SMC6, CPNE3, MRPL24, ZCCHC3, EEFSEC, RNF41, KCTD3,
PFAS, ZNF264, NME2, NOTCH1, CLIC4, SDCBP, FOXF2, ATG14, AURKA, KIF5C, SLC39A10, SNX17, TTC14, PCDHAC1, HNRNPA2B1, GMFB, CACNB4, DOCK10, RAPGEF6, FHL1, TAB3, PRKD3, SERINC1, CAMSAP2, NIBAN2,
DIXDC1, PPP2R1B, ZBTB21, SNTB1, SMIM13, CTDSPL, UBE2A, PCDHA9, FAM199X, IMPACT, BCL2L12, GLO1, APPBP2, CHP1, NSG1, GANAB, ONECUT2, BAG1, HIPK1, RETREG1, CSE1L, PCDH18, BUD23, INPP5B, SFXN2,
PCDHA2, PPP1R12A, NAA16, SOCS5, ATP5IF1, CAPN5, CREB3L2, TWIST1, CD59, ATP13A3, ZFP36, HEY1, PCDHA13, ARCN1, SEPTIN11, KIF1A, TPPP, TBL1XR1, ZMIZ1, SERTAD4, GABRB1, AC008695.1, AKAP6, ATM, ASPNAT,
RTL6, AC004687.2, HYCC2, VANGL1, SPEN, CCND1, DIPK2A, DTD2, DCN, RRAS, EXT2, MAP3K2, MAST4, OCIAD1, GINS1, EFNA4, BRAF, PREPL, NRXN1, MASP1, FKBP5, ZNRF3, VGLL3, SCRN1, WASF2,
CAPN7, NISCH, RDH11, MAN1A2, SLC7A11, NR5A2, PRKCA, EZH1, LIMS1, RITA1, FABP3, UNG, ST3GAL2, UBR1, EIF4B, STXBP1, MIA2, NRCAM, PRTG, KDM5B, MAL2, NDUFS1, RPAP3, CTTNBP2NL, RAB3IP,
LARP4, YIPF4, SLC2A8, EMP1, CHM, PCDHA4, WNT5A, PRLR, TOMM20, QSER1, APC, ECT2, PRP4K, SMAD7, ZBED4, CLCC1, CGNL1, ZEB1, SCARB2, PGAP4, ERGIC1, CBLN4, TMEM115, SINHCAF, RAB35,
NPNT, PARD6B, LIMD1, ADCY6, HIF1A, SLC35G1, PRDM16, ADH5, GALNT2, PDE4D, SIRAL2, PTPN9, MED1, TEX2, LRP1, POGK, NEUROD1, CYCS, LDHA, SHC1, DENND6A, MAP4K4, STK40, AAR2, RAB2A,
MAPK8, NUP58, CLPTM1L, TMEM127, PSMD2, SLC25A38, TACC1, PCGF5, PVR, TMED10, MORF4L2, GOLPH3L, MFHAS1, ATXN7, CELF2, MCCC2, MRPL42, ECPAS, EDEM1, AP2B1, TCF4, GCN1, CNNM3, PTPRN, NRN1,
RUFY2, BICRA, SLC10A3, DENND11, MAPKAPK2, AC093512.2, PLD5, SPTBN2, SNTB2, WDR43, RDH10, RAB7A, CANX, PRKAA1, MCFD2, PLEKHH2, DICER1, ADGRL2, MAPK1IP1L, ACSL4, TOP2A, FAM167A, STX17, RAD50, SYNGR2,
EFR3A, ZDHHC17, ALDOA, TSPAN7, RFTN2, AC010422.8, LMTK3, NEXMIF, TTYH3, PTK2, TSPYL1, SKIL, MAP3K20, CCND2, TKT, AHCYL1, RNF157, PTK7, AC093884.1, FOXO1, GNA13, AC068946.2, S100A16, PTBP2, CBR4,
MAST3, PYGO2, RPL28, SELENOI, RAVER2, PAK2, NDRG1, PGAP1, GATAD2B, LSM14A, KLF5, CPEB4, SHOC2, DDX39A, HSDL1, RPS6KA3, STARD13, RAD23B, YES1, PDCL, CAV1, FZD5, ACOT7, TSPAN14, ABCA2,
NT5DC3, PLA2G12A, BTRC, DOCK4, RAP1GAP2, ESRP2, PLEKHB2, CCN1, TGOLN2, SV2B, PPP1R9A, SLC44A5, FXR1, MAF, PSME4, EEF1B2, KDM2A, DNAJC13, KDM5A, GRIA1, SYNM, FAM13A, ITGA1, PPM1B, ZNF24,
MPP1, EXOC4, EPB41L2, SSH1, SMPD1, VANGL2, CHD2, XPO1, NUS1, TNS3, RAB3GAP2, DENND5B, PADI2, HS2ST1, PTCH1, DMPK, CTNND1, SEC23A, SGK3, ITPR1, FAM8A1, DYNLT3, PCSK1, ALDH6A1, SLC30A1,
MITF, PROK2, IRS1, SPRY1, PCNX1, BCL2, DDX21, NCKAP1, INIP, DYRK2, TNS1, IGF1, ABHD2, MTCL2, NSL1, TMEM248, APLP2, TMPO, FOXN2, WIPI2, TFAP2A, MAML1, AREL1, FAM171A1, FOXP2,
RPRD1A, TAOK1, LIN7C, TIMP2, GIT2, COX7B, RDX, AGO3, ZNF721, GBP1, ROCK1, GUSB, NUP214, WDR6, CGGBP1, GPR27, PRCP, THBS2, RAB5B, MGST2, ZBTB34, PCDHA7, AKAP1, NFIC, HILPDA,
RBM14, CHMP2B, TMEM64, CD47, EFNA1, NHLRC3, DDX3X, HBP1, CNST, ZBTB44, ZNF830, MECOM, PDK4, PLCL1, AR, USP36, RICTOR, H2BC5, HAS2, USP6NL, JOSD1, SLC50A1, CHST10, WDR36, JPH4,
CENPL, PXN, HSBP1, SVIP, DUSP1, MBLAC2, CFL1, FAM222B, NUP43, MKRN1, VCPKMT, CALM1, F2R, CLEC16A, OXR1, TMEM245, ZEB2, RRAGA, ZFP36L2, MED13, SYDE2, HNRNPLL, SLC35B4, CYP51A1, FAF2,
SKP2, RTL8C, HES1, C1orf198, SLC20A1, UBE2G1, JKAMP, PNMA2, CSRNP3, SETMAR, UBE2L3, YME1L1, PEAK1, ATP9A, ATG9A, PRKAR1A, RCC2, PPP1R21, H3-3B, ELOVL6, DAP, LARP1, GDI1, SAMD4A, RELA,
USP47, SLC31A1, SLC36A1, MBD6, IGSF3, PMAIP1, CILK1, HDGFL3, POMP, EVI5, KDM6A, BLTP3A, MOSPD2, GXYLT1, TBC1D12, TMEM214, VAT1, METTL13, EML4, RAC1, CDK2, CERS2, AZIN1, C11orf68, SYNJ1,
LITAF, EIF2S1, DOCK9, RANBP6, HDHD2, TSPYL4, RHOBTB3, PDE3A, INPP5A, SOX7, CHAC1, C21orf91, HMGCL, MED21, ACTN2, ANKRD17, CTSB, SLC39A6, MRPL19, PALM2AKAP2, ATP5MG, FBXO42, GET1, MMD, LCP1,
PCDHA11, MARCKS, INPP4B, SPTSSB, DBR1, PDHX, DNMBP, POLR1F, SIN3B, PCMT1, ABL1, HDAC1, GNAS, SPAST, TRAM2, ARHGEF2, PIK3C2A, SSH2, EI24, KRT19, PTPN4, COTL1, DEPDC1, NSD3, PET117,
THBS1, ASPH, DAB2, RFWD3, RBFOX1, PLXNA3, PCDHA10, RECK, TBX5, PRKACB, NUDT3, ABI3BP, FOSL2, PAFAH1B1, GJC1, AFP, MTMR12, ZNF850, FILIP1, COX19, SLC35A5, EXOC5, POGLUT3, DDIT3, RAB6B,
SPINT1, ARID5B, FCHO1, PCYOX1, ATXN1, KCTD1, SUPT6H, POU2F1, CSF1, ZFAND1, PPM1A, PCDHA1, PGM1, CAPNS1, SLC41A3, SIRT7, ARHGAP29, VLDLR, FNDC3B, CORO1C, VAMP8, SP3, AP1S3, EP300, RRBP1,
RTL8A, UQCC6, DGCR2, ADGRV1, PTPRM, ATXN2L, BAZ1A, DLAT, SUV39H2, TBXA2R, PDGFRA, ZYX, DENND5A, SASH1, EFNB2, VAMP3, RAP2B, PDE7A, AC026464.6, JADE1, DHRS2, SH3BP5, MYH9, SIMC1, TNPO1,
PTPN23, CAMK2N1, S1PR2, SRSF6, CIPC, FOXN3, CSRP3, KHDRBS3, CALU, CLN6, PTPRB, ATXN1L, ERO1A, SYNCRIP, CEP350, FAM20B, CTDSP1, ATF1, CD164, GLUD1, HSPA13, FAM216A, ZIC5, CCL22, TLN1,
GRAMD1B, SCAF8, SLC6A9, SH3D19, NAA50, PRDM4, ZNF22, MARK2, MPHOSPH6, ME2, ZBTB7B, WDR47, BMAL1, MSN, STAT5B, DYNC1LI2, SLC61A1, NYNRIN, RAB9B, ARPC1A, VPS13A, STEAP2, GOLGA7, ZBTB33, PRICKLE2,
PPP4R3A, NME1-NME2, RPS23, PPIL4, FEM1B, KTN1, SPATS2L, RPRD1B, AAGAB, LYSMD3, UBE2B, PTPN21, KCNJ10, MIOS, CDC42EP4, SLC37A4, SNX27, SLC36A4, LAMB2, MAP1A, KCMF1, CEP170B, AL162417.1, ADGRB3, SLC30A7,
SLC45A3, GRK3, NUP107, ECHDC1, PAPOLA, COPS5, SNRK, SURF4, MEF2C, RFTN1, MBD3, ACVR1, PRDX6, KLHL28, PHACTR2, CELSR2, KCTD2, INSR, BCL11B, VMA21, TSC22D2, GPRC5B, SLC39A1, ASAP1, HMGA2,
EGLN3, TBR1, FSTL1, ARHGDIA, CCDC32, ZFAND5, TRAPPC1, BDNF, PDPN, MMP3, SETX, MAP9, MYO19, ZHX1, GTPBP2, PURB, COL13A1, SEMA6B, ZNF460, CHORDC1, MAPK1, MEAF6, SLC7A2, CHAMP1, SLC7A6,
MLEC, SESN3, MIDN, TNRC6B, UBE3C, TMEM198, HSPA12A, IGF2BP1, CADM1, SEMA4B, FRS2, C1orf115, MINDY3, ZBTB24, GINM1, BRMS1L, RRAGD, UBE2K, KAT14, GNAI2, AL135905.2, LIFR, MARK3, PIEZO1, SUPT20H,
SLC33A1, RALGDS, NCAPD2, AC012254.2, CREG1, RELL1, CIT, KMT2C, PLEKHA8, PC, TNFAIP8, TSN, ARID2, FGD4, TARBP1, PCDHAC2, ESYT1, NF1, EXOC8, GLB1, TAF8, SLAIN2, RAB21, STX5, L1CAM,
TMED1, SLC44A2, PARP12, CITED2, ACAP2, PIGH, GALNT7, CIRBP, SIK3, PRKACA, C12orf57, EMB, SLC4A7, ARRDC3, LDB2, ATP11C, EIF2B1, CDKN2C, NIPSNAP1, DHPS, POU3F3, GOLGB1, MTHFD2L, UBXN2B, PCDH1,
MOAP1, ISL1, LRRFIP2, TSC22D3, PLXNA2, TAF4B, EPB41L3, SUSD6, KDM1B, HMCN1, POM121C, NACC1, OLA1, PCDHA8, PDZD8, EBF3, UTP23, LRP3, RLF, DHX33, OSBP2, MFAP3, ARHGEF12, CDON, ANGEL2,
HBEGF, MIER3, ATF7IP, FOXRED2, PCDH10, FAM217B, TNFAIP1, SH3PXD2A, ANKFY1, CRYZ, TWF1, DIP2B, KRAS, TGFBR3, RNF152, BRWD3, HOXA10, RGS2, ARRDC4, SMC4, LTV1, DESI2, RBM15, SATB1, AK3,
ENTPD6, BCL10, NUDT21, ZFP91, NTN4, DNAJB1, MROH7-TTC4, MAPRE1, MAP2K1, PIK3R3, PTPRE, GRHL2, ETF1, TRMT61A, ENTPD4, ARL6IP5, RPL36, LAMC1, ANP32B, ARF4, SREBF2, NFAT5, JUN, FLOT2, STK35,
PEG10, MAP3K3, PDK1, KLHDC10, DCUN1D4, GFRA1, CASP3, COL25A1, SLC24A2, LNPEP, PCDHA6, TRIM37, MAFF, EPAS1, OPRM1, EPS8, TIMMDC1, WWC3, PSMD7, NUDT16, NAV1, PLEKHA7, CPEB2, C11orf24, PERP,
FRMD5, WASHC4, MSL1, PHF20, XBP1, KBTBD7, HOXA5, PIKFYVE, PLPPR2, GSPT1, RASA1, GNG12, CYB561A3, FXN, C1orf159, DNM1L, TNRC6A, HSPH1, TBC1D2B, CDC42BPG, PSKH1, GPC3, SATB2, MCL1, RUBCN,
DCP2, HNRNPDL, CELF1, FAM43A, MYT1L, PEX11B, NUMBL, MYO1C, IGF2BP3, ALPK3, KANSL3, TMEM167B, DENND1B, DENR, CDC42SE1, NKRF, TMBIM6, AMOTL2, CPSF7, FRRS1, INO80, G6PD, ZFAND3, ALDOC, ZNF451,
CEBPA, SOS2, NAP1L1, EIF5, HK1, CACNA2D2, MATN3, ANK3, KPNA3, GNS, MAML3, CAMK2D, LRP10, MFAP3L, DST, PPME1, INSIG1, PMPCB, MICU3, CAMK2G, CCR7, MEF2D, PTHLH, WASL, KCNG3,
ILF3, LMTK2, CALD1, SLC44A1, PHF20L1, HNRNPH2, MSL2, IBA57, RAPGEF2, AUP1, GFPT1, GFM1, LONRF2, FAM168A, TATDN2, PLEKHG3, ZIC2, RPL32, EEA1, GLS, RNF114, PIK3R1, PLD6, C2orf72, NR3C1,
MASTL, ALB, GDE1, ASB1, PRUNE2, YWHAG, ARHGEF7, SET, STAT2, YY1AP1, PANK3, MYD88, ATG16L1, COA4, CNOT6, DMRT3, MPI, KIAA0930, MOB1B, GPM6B, BDKRB2, PEDS1, CASTOR2, TNFSF9, ADK,
CACNB1, RASA2, MTDH, PDP2, MAVS, ATP1A2, IGFBP5, SEC24A, GPR107, PRDM1, MBOAT1, FEM1C, E2F5, TRIB3, MYEF2, PMEPA1, MMS22L, IL1RAP, BRD4, SCD, DNAJC10, CEP97, RBM3, SLC1A2, SLC5A3,
VSTM2L, TRNP1, CREBRF, NUP50, BCAT2, RMND5A, FYN, STARD7, PPM1F, MAFG, NECTIN2, DDB1, PLSCR3, FNIP1, UCK2, AKIRIN1, ATP1B3, AC116366.1, SLC25A25, SCAMP4, SLC6A8, GPHN, JMJD1C, BAG4, SRD5A1,
MAP3K7, IL21R, RIMS3, POLE, ZDHHC5, LRRC8A, PPIL2, SGTB, CEP170, SNRPN, INSIG2, STX3, BRD10, APPL1, CBFA2T3, PBX1, VPS26C, CUTC, KIF26A, SH3BGRL3, ELMO2, BET1, TTC4, WARS1, COG5,
PALB2, PHAF1, FLT1, GSE1, PPARG, SIRT1, NCALD, TIMCC, LRIG2, SACS, DOCK1, PGK1, OXSR1, RARG, DBN1, FOXQ1, CEP85L, SETD7, SHANK2, SRPK1, KCNC3, TRUB1, LDB3, RANBP2, MED12L,
CDV3, RAPGEF5, NUFIP2, UBE2Q2, GIGYF1, TSNAX, TPM1, COL3A1, FAM81A, WSB1, CREG2, RIC8B, RBMS2, FKBP9, TOPBP1, SEPHS2, TRIO, ZNF367, PLEKHA1, TCF7L2, NLGN2, AC022384.1, PHF3, UQCRC2, PHF8,
ZMYM4, ATRNL1, TRIM71, SLC35D1, ALKBH5, HCFC1, NEDD4, ZFP36L1, DIPK1B, BET1L, TMPRSS2, E2F3, ATP6V1D, ABCB8, ARFGEF3, ABHD13, CDC27, AC126283.1, SFRP1, FAABTP, CDC37, MBNL1, EYA3, ZFC3H1, BCLAF1,
ELL2, XPO6, CACNA2D1, KIDINS220, ANLN, XIAP

microRNA: hsa-miR-182-5p
